Relations of Homo sapiens NDUFA1 in curated interaction databases, through Pathway Commons

NDUFA1 interacts with DNAJC30 (BioGRID) [PMID 33961781]; GOLGB1 (IntAct/HPRD) [PMID 16169070]; HNF4A (BIND) [PMID 14988562]; MAX (BIND) [PMID 12808131]; MT-ND1 (BioGRID) [PMID 33961781]; MT-ND4 (BioGRID) [PMID 33961781]; MT-ND5 (BioGRID) [PMID 33961781]; MYC (BIND) [PMID 12808131]; NDUFA10 (BioGRID) [PMID 33961781]; NDUFA12 (BioGRID) [PMID 33961781]; NDUFA13 (BioGRID) [PMID 33961781]; NDUFA2 (BioGRID) [PMID 33961781]; NDUFA3 (BioGRID) [PMID 33961781]; NDUFA5 (BioGRID) [PMID 33961781]; NDUFA6 (IntAct/BioGRID) [PMID 12611891, 33961781]; NDUFA7 (BioGRID) [PMID 33961781]; NDUFA8 (IntAct/BioGRID) [PMID 26186194, 28514442, 33961781]; NDUFA9 (BioGRID) [PMID 33961781]; NDUFAB1 (BioGRID) [PMID 33961781]; NDUFB1 (BioGRID) [PMID 33961781]; NDUFB10 (BioGRID) [PMID 33961781]; NDUFB11 (BioGRID) [PMID 33961781]; NDUFB2 (BioGRID) [PMID 33961781]; NDUFB3 (BioGRID) [PMID 33961781]; NDUFB4 (BioGRID) [PMID 33961781].
NDUFA1 interacts with NDUFB5 (BioGRID) [PMID 33961781]; NDUFB6 (BioGRID) [PMID 33961781]; NDUFB7 (BioGRID) [PMID 33961781]; NDUFB8 (BioGRID) [PMID 33961781]; NDUFB9 (BioGRID) [PMID 33961781]; NDUFC2 (BioGRID) [PMID 33961781]; NDUFS1 (BioGRID) [PMID 33961781]; NDUFS2 (BioGRID) [PMID 33961781]; NDUFS3 (BioGRID) [PMID 33961781]; NDUFS4 (BioGRID) [PMID 33961781]; NDUFS5 (BioGRID) [PMID 33961781]; NDUFS6 (IntAct/BioGRID) [PMID 28514442, 33961781]; NDUFS7 (BioGRID) [PMID 33961781]; NDUFS8 (BioGRID) [PMID 33961781]; NDUFV1 (BioGRID) [PMID 33961781]; NDUFV2 (BioGRID) [PMID 33961781]; NDUFV3 (BioGRID) [PMID 33961781]; SMURF2 (IntAct) [PMID 18157088]; TAF1 (BIND) [PMID 12808131]; TOP3B (BioGRID) [PMID 35748872]; TOR1AIP2 (IntAct/BioGRID) [PMID 28514442, 33961781]; TRIM55 (BioGRID) [PMID 18157088]; TRIM63 (IntAct/BioGRID) [PMID 18157088].
NDUFA1 is affected by FAD (IntAct) [PMID 14681455, 16756485, 16828051, 24344204, 30030361]; FMN(3-) (IntAct) [PMID 14681455, 16756485, 16828051, 24344204, 30030361]; Fe2S2 iron-sulfur cluster (IntAct) [PMID 14681455, 16756485, 16828051, 24344204, 30030361]; Fe4S4 iron-sulfur cluster (IntAct) [PMID 14681455, 16756485, 16828051, 24344204, 30030361]; iron-sulfur cluster (IntAct) [PMID 14681455, 16756485, 16828051, 24344204, 30030361].
NDUFA1 is in a complex with ECSIT (CORUM) [PMID 17344420]; MT-CO2 (CORUM) [PMID 17344420]; MT-ND1 (IntAct/CORUM) [PMID 12611891, 14681455, 15317750, 16756485, 16828051, 17344420 and 2 more]; MT-ND2 (IntAct/CORUM) [PMID 12611891, 14681455, 15317750, 16756485, 16828051, 24344204 and 1 more]; MT-ND3 (IntAct/CORUM) [PMID 12611891, 14681455, 15317750, 16756485, 16828051, 24344204 and 1 more]; MT-ND4 (IntAct) [PMID 14681455, 16756485, 16828051, 24344204, 30030361]; MT-ND4L (IntAct/CORUM) [PMID 12611891, 14681455, 15317750, 16756485, 16828051, 24344204 and 1 more]; MT-ND5 (IntAct/CORUM) [PMID 12611891, 14681455, 16756485, 16828051, 24344204, 30030361]; MT-ND6 (IntAct/CORUM) [PMID 12611891, 14681455, 15317750, 16756485, 16828051, 24344204 and 1 more]; NDUFA10 (IntAct/CORUM) [PMID 12611891, 14681455, 15317750, 16756485, 16828051, 24344204 and 1 more]; NDUFA11 (IntAct/CORUM) [PMID 12611891, 14681455, 16756485, 16828051, 24344204, 30030361]; NDUFA12 (IntAct/CORUM) [PMID 12611891, 14681455, 16756485, 16828051, 24344204, 30030361]; NDUFA13 (IntAct/CORUM) [PMID 12611891, 14681455, 16756485, 16828051, 24344204, 30030361]; NDUFA2 (IntAct/CORUM) [PMID 12611891, 14681455, 16756485, 16828051, 24344204, 30030361]; NDUFA3 (IntAct/CORUM) [PMID 12611891, 14681455, 15317750, 16756485, 16828051, 24344204 and 1 more]; NDUFA4 (CORUM) [PMID 12611891]; NDUFA5 (IntAct/CORUM) [PMID 12611891, 14681455, 16756485, 16828051, 24344204, 30030361]; NDUFA6 (IntAct/CORUM) [PMID 12611891, 14681455, 15317750, 16756485, 16828051, 24344204 and 1 more]; NDUFA7 (IntAct/CORUM) [PMID 12611891, 14681455, 16756485, 16828051, 24344204, 30030361]; NDUFA8 (IntAct/CORUM) [PMID 12611891, 14681455, 15317750, 16756485, 16828051, 24344204 and 1 more]; NDUFA9 (IntAct/CORUM) [PMID 12611891, 14681455, 15317750, 16756485, 16828051, 24344204 and 1 more]; NDUFAB1 (IntAct/CORUM) [PMID 12611891, 14681455, 16756485, 16828051, 24344204, 30030361]; NDUFAF1 (CORUM) [PMID 17344420]; NDUFB1 (IntAct/CORUM) [PMID 12611891, 14681455, 16756485, 16828051, 24344204, 30030361]; NDUFB10 (IntAct/CORUM) [PMID 12611891, 14681455, 16756485, 16828051, 24344204, 30030361].
NDUFA1 is in a complex with NDUFB11 (IntAct/CORUM) [PMID 12611891, 14681455, 16756485, 16828051, 24344204, 30030361]; NDUFB2 (IntAct/CORUM) [PMID 12611891, 14681455, 16756485, 16828051, 24344204, 30030361]; NDUFB3 (IntAct/CORUM) [PMID 12611891, 14681455, 16756485, 16828051, 24344204, 30030361]; NDUFB4 (IntAct/CORUM) [PMID 12611891, 14681455, 16756485, 16828051, 24344204, 30030361]; NDUFB5 (IntAct/CORUM) [PMID 12611891, 14681455, 16756485, 16828051, 24344204, 30030361]; NDUFB6 (IntAct/CORUM) [PMID 12611891, 14681455, 16756485, 16828051, 24344204, 30030361]; NDUFB7 (IntAct/CORUM) [PMID 12611891, 14681455, 16756485, 16828051, 24344204, 30030361]; NDUFB8 (IntAct/CORUM) [PMID 12611891, 14681455, 16756485, 16828051, 24344204, 30030361]; NDUFB9 (IntAct/CORUM) [PMID 12611891, 14681455, 16756485, 16828051, 24344204, 30030361]; NDUFC1 (IntAct/CORUM) [PMID 12611891, 14681455, 15317750, 16756485, 16828051, 24344204 and 1 more]; NDUFC2 (IntAct/CORUM) [PMID 12611891, 14681455, 16756485, 16828051, 24344204, 30030361]; NDUFS1 (IntAct/CORUM) [PMID 12611891, 14681455, 16756485, 16828051, 24344204, 30030361]; NDUFS2 (IntAct/CORUM) [PMID 12611891, 14681455, 16756485, 16828051, 24344204, 30030361]; NDUFS3 (IntAct/CORUM) [PMID 12611891, 14681455, 16756485, 16828051, 24344204, 30030361]; NDUFS4 (IntAct/CORUM) [PMID 12611891, 14681455, 16756485, 16828051, 24344204, 30030361]; NDUFS5 (IntAct/CORUM) [PMID 12611891, 14681455, 15317750, 16756485, 16828051, 24344204 and 1 more]; NDUFS6 (IntAct/CORUM) [PMID 12611891, 14681455, 16756485, 16828051, 24344204, 30030361]; NDUFS7 (IntAct/CORUM) [PMID 12611891, 14681455, 16756485, 16828051, 24344204, 30030361]; NDUFS8 (IntAct/CORUM) [PMID 12611891, 14681455, 16756485, 16828051, 24344204, 30030361]; NDUFV1 (IntAct/CORUM) [PMID 12611891, 14681455, 16756485, 16828051, 24344204, 30030361]; NDUFV2 (IntAct/CORUM) [PMID 12611891, 14681455, 16756485, 16828051, 24344204, 30030361]; NDUFV3 (IntAct/CORUM) [PMID 12611891, 14681455, 16756485, 16828051, 24344204, 30030361]; TRAF6 (CORUM) [PMID 17344420].